Protrusio acetabuli
Homo sapiens, Human Phenotype Ontology gene annotations

Intrapelvic bulging of the medial acetabular wall.

Identifier: HP:0003179
Synonyms: Abnormally indented hip sockets; Acetabular protrusion; Protrusio acetabulae
Parent terms: is a Abnormal acetabulum morphology

Genes with this phenotype in their diseases (12):
- FBN1 (fibrillin 1): Marfan syndrome (OMIM:154700, 140/292)
- FKBP10 (FKBP prolyl isomerase 10): Bruck syndrome 1 (OMIM:259450); osteogenesis imperfecta type 11 (OMIM:610968)
- PLOD1 (procollagen-lysine,2-oxoglutarate 5-dioxygenase 1): Ehlers-Danlos syndrome, kyphoscoliotic type 1 (OMIM:225400, 1/1)
- CRTAP (cartilage associated protein): osteogenesis imperfecta type 7 (OMIM:610682, 4/8)
- HSPG2 (heparan sulfate proteoglycan 2): Schwartz-Jampel syndrome (ORPHA:800, occasional)
- COL1A2 (collagen type I alpha 2 chain): osteogenesis imperfecta type 3 (OMIM:259420)
- COL1A1 (collagen type I alpha 1 chain): osteogenesis imperfecta type 3 (OMIM:259420)
- TGFBR2 (transforming growth factor beta receptor 2): Loeys-Dietz syndrome 2 (OMIM:610168)
- TGFB2 (transforming growth factor beta 2): Loeys-Dietz syndrome 4 (OMIM:614816, 1/8)
- MMP2 (matrix metallopeptidase 2): multicentric osteolysis, nodulosis, and arthropathy (OMIM:259600)
- SERPINF1 (serpin family F member 1): osteogenesis imperfecta type 6 (OMIM:613982)
- SMAD3 (SMAD family member 3): Aneurysm-osteoarthritis syndrome (ORPHA:284984, frequent); aneurysm-osteoarthritis syndrome (OMIM:613795, 14/40)
